# nitrite reductase activity

Organism: Rattus norvegicus
Source: Gene Ontology annotations
Aspect: molecular function
Evidence codes: IBA biological aspect of ancestor; IEA electronic annotation; ISO sequence orthology; ISS sequence or structural similarity

Catalysis of the reaction: nitrite + acceptor = product(s) of nitrate reduction + reduced acceptor.

Genes annotated directly (6):
- Cygb (cytoglobin): enables, ISS; IEA; ISO
- Mb (myoglobin): enables, ISS; IBA; ISO
- Mtarc1 (mitochondrial amidoxime reducing component 1): enables, IEA; ISO
- Mtarc2 (mitochondrial amidoxime reducing component 2): enables, ISO
- Ngb (neuroglobin): enables, ISS; ISO
- Suox (sulfite oxidase): enables, ISS; ISO

Further genes annotated to more specific terms (5):
Cyb5r3, Cbs, Xdh, Cyb5b, Cyp1a2

Identifier: GO:0098809
Parent terms: is a oxidoreductase activity, acting on other nitrogenous compounds as donors
Child terms with annotated genes: nitrite reductase (NO-forming) activity (6)
